Organism: Mus musculus
Source: miEAA, GO Annotations indirect mature

microRNAs (7):
mmu-miR-149-5p, mmu-miR-185-5p, mmu-miR-340-5p, mmu-miR-3473a, mmu-miR-34b-5p, mmu-miR-741-3p, mmu-miR-882

microRNA set: ubiquitin-dependent glycoprotein ERAD pathway (GO:0097466)
